NCIH520 LUNG
Homo sapiens, Enrichr library Cancer Cell Line Encyclopedia

Set type: genes highly expressed in a cancer cell line relative to other lines
Resource: https://portals.broadinstitute.org/ccle/home

Genes (221):
EFCC1, LOC100506385, NDUFS5, LOC100129917, GJB1, IQCH, ADAMTSL2, S100A3, PCGF3, VSNL1, LINC00597, CTLA4, CATSPER3, SEMA3G, KNOP1, CLIC6, MAPDA, HOXC5, KLHL25, LOC113230, LY6G6D, RERE, PDE8B, LINC01512, KCNJ10,
EIF2B3, BPESC1, C9orf72, RASL11B, KCNV1, SEZ6L, EIF2B4, DMAP1, APCDD1, SERPINI1, CNBD2, NOTUM, RLF, LOC153469, SLC9A2, DLX3, SMOC2, LOC100288413, AXIN2, LOC389023, LOC728095, CNTN1, CAVIN2, WDR3, PTPRO,
AKIRIN1, CHL1, ENTPD3, LOC645321, FGF4, PSMD7, MAGEA11, LOC100507274, ADAM6, SCAND1, EMC8, ZNF503-AS2, SPATA6L, MUCL1, SHISA9, CYYR1, LOC100506797, ZSWIM5, RHBDL3, C22orf31, TMEM163, RAD21-AS1, LOC728723, ATP6V0B, PLEKHJ1,
LOC100506247, SOX14, SOX2, PIGM, CDR1, CDR2, SELE, AKR1E2, ERI3, FZD1, LOC100506126, CST1, PCDH17, MINAR1, LINC01549, NR2E3, LOC100506387, FGF19, SPRY3, KREMEN1, MUTYH, MTMR2, SMPX, SLC67A2, TMPRSS15,
SCN5A, PPIEL, USP28, DHODH, ADAMTSL1, WIF1, ST3GAL3, CNTN5, TNIP3, LHFPL1, KCND2, FRY-AS1, SGTA, RNF217, GRM8, CHGB, ZNF385B, NKD1, CPLX2, HAS3, GFRA3, TTPA, SMYD2, UCK2, MLEC,
TLX3, HS3ST4, CPA2, DPH2, SHH, HSDL1, TMEM175, XXYLT1, KDM4A, FAM43A, AKIRIN2, CLIC5, ADAMTS19, POU3F2, RELL1, MYH7B, GPR155, FGF3, TOE1, DYNC1I1, LSG1, NMUR2, GABRA3, MIAT, CEP112,
GDAP2, IGF1, FGF20, FGFRL1, CXCL14, ZMPSTE24, GPR50, PCDH19, ESRG, ADRA2C, C6orf15, RIPPLY3, POU5F2, LOC100133039, RASL10B, PPIE, LOC400752, PDRG1, MROH9, ADAMTS18, CACNA1E, LRRTM1, LSM1, RAB6A, CCDC163,
DBH, CHRM3, MMACHC, LHX1, LOC646168, BRD7, KCNE3, SLC25A48, ARTN, MORC1, TSPAN11, ELOB, CLEC2L, PIPOX, ODAM, EEPD1, ACTL9, MRPL28, SP5, PTPRD, LOC151162, IL17RD, NXPH3, REG1A, PRR22,
GLYR1, SLC8A1, CHL1-AS2, HUNK, SLC1A2, TRPM3, PENK, ABHD12B, ANKRD23, CFAP92, GAK, DNAH9, RNASEH1, LOC100506622, NUDT16, IPO13, DKK2, F13A1, KITLG, PREB, MGAT5
